# MP_ABNORMAL_FETAL_GROWTH_WEIGHT_BODY_SIZE

Organism: Mus musculus
Source: MSigDB 2026.2.Mm, Mammalian Phenotype Ontology

limited or accelerated growth or development apparent during the fetal period (sensu Mus: from E14 through birth)

Members (311):
Pth1r, Synb, Stag1, Trpm6, Pdpn, Pon3, Irs1, Dnttip1, Lgr4, Foxj1, Ppard, Srsf10, Foxc1, Slc17a6, Lamc1, Xrcc4, Xrcc5, Trim71, Slc52a3, Wdr62, Birc6, Pogz, Gpc6, Dnm3os, Fgfrl1,
Pknox1, Phf20, Dhfr, Atxn2l, Plk2, Anks6, Maea, Pak1ip1, Nmnat2, Cdk5rap3, Cited1, Akt1, Sav1, Frs2, Caprin1, Tnnt3, Raf1, Smg9, Elp1, Eef2, Polr2a, Daam1, Stx1a, Rnaseh2a, Fancd2,
Hsd17b2, Onecut1, Mad2l2, Cert1, Fgfr2, Nipbl, Zswim8, Mgat2, Col27a1, Abca12, Nova1, Chtop, Igf2bp1, Samd1, Mnx1, Sc5d, Grk2, Thoc2, Rpsa, Stat3, Ryr1, Rpl5, Rgcc, Kif20b, Glg1,
Celf4, Crtap, Ing5, Morf4l1, Ctdp1, Kat2a, Flnc, Ercc1, Rxra, Pole4, Surf1, Prl7b1, Cacna1s, Tbp, Fgf8, Jarid2, Rtl1, Lsr, Mir127, Suco, Jak1, Med31, Wbp11, Dgkd, Ift25,
Stac3, Manf, Fgf10, Lama5, Nprl3, Pign, Bmper, Pds5b, Baz1b, Cxcr4, Sin3b, Mnt, Gab1, Ssr1, Maml1, Hgf, Ghr, Mad2l1bp, Ola1, Mapk6, Fubp1, Atp23, Pole3, Phlda2, Wdfy3,
Llgl2, Col2a1, Jmjd6, E2f4, Fst, Pdgfra, Hemgn, Bicra, Dhrs3, Mideas, Dlg1, Hic1, Plxnd1, Cited2, Nosip, Pds5a, Trip11, Kras, Kitl, Grhl3, Pax6, Igf2r, Gjb5, Esx1, Fbxw8,
Hnrnpd, Myc, Smarcad1, Pptc7, Meis2, Kidins220, Dlk1, Smpd3, Slc38a4, Picalm, Inf2, Lpar4, Dhcr7, Ano6, Rec8, Nog, Creb1, Carm1, Adam17, Atf4, Vps25, C3, Safb, Ccp110, Patz1,
Smc6, Nkx2-1, Igf2, Dgat2, Kif4, Tex19.1, Cul4b, Mycn, Scrib, Celf1, Ihh, Psmf1, Nos3, Otud6b, Cdkn1c, Psph, Kit, Dph1, Mia3, Atmin, Brd7, Nabp2, Zeb1, Ank1, Ptch1,
Kcnj13, Ptp4a2, Baiap2, Larp7, Impa1, Cadm1, Sod2, Plagl1, Fes, Hells, Ryr2, Senp1, Lig4, Msgn1, Egfr, Atg101, Lifr, Casc3, Ahdc1, Maz, Sh3pxd2a, Kdm2b, mt-Rnr2, Nxn, Tnip1,
Ssr3, Mir92-1, Cbfa2t2, Meg3, Psen1, Lmnb1, Gins3, Slc7a7, Nsd2, Wnt2, Aff3, Nedd4, Utf1, E2f3, Brca2, Chd2, Sp2, Chat, Ybx1, Fbxl12, Kat6a, Thrb, Xpa, Itgb1, Ski,
Pdgfa, Cdk10, Dppa4, Elp2, Alkbh1, Pik3ca, Terc, Pgap1, Plod2, Emb, Pomgnt2, Ccdc8, Ptges3, Lin28a, Slc43a2, Elovl4, Gabpa, Mmachc, Shh, Rad23b, Tmem94, Hspa5, Nubp2, Met, Elovl1,
Amer1, Ehmt1, Mymx, Rb1, Mcm4, Cul7, Sucla2, Gcn1, Mcm3, Eri1, Npat, Cntrl, Fos, Hlx, Kdm6b, Wiz, Nfib, Asap1, Brd2, Setd5, Cpap, Psat1, Trp63, Ssr2, Mest,
Csf2, Vangl2, Eif4b, Gjb2, Oga, Grb10, Vcan, Bmp7, Fgf9, Csnk1d, Mitf

Exact source: MP:0004197
